NONHSAG008404
Homo sapiens, miEAA, NPInter mature

microRNAs (13):
hsa-miR-186-3p hsa-miR-204-3p hsa-miR-208a-3p hsa-miR-208b-3p hsa-miR-211-3p hsa-miR-302d-3p hsa-miR-335-3p hsa-miR-372-3p hsa-miR-373-3p hsa-miR-382-5p hsa-miR-494-3p hsa-miR-499a-3p hsa-miR-670-5p
